# cyclin/CDK positive transcription elongation factor complex

Organism: Aspergillus nidulans FGSC A4
Source: Gene Ontology annotations
Aspect: cellular component
Evidence codes: IBA biological aspect of ancestor

A transcription elongation factor complex that facilitates the transition from abortive to productive elongation by phosphorylating the CTD domain of the large subunit of DNA-directed RNA polymerase II, holoenzyme. Contains a cyclin and a cyclin-dependent protein kinase catalytic subunit.

Genes annotated directly (3):
- ANIA_04981 (protein pchA): part of, IBA
- ANIA_08190 (protein stk47): part of, IBA
- ANIA_10640 (putative cyclin): part of, IBA

Further genes annotated to more specific terms (1):
ANIA_06312

Identifier: GO:0008024
Parent terms: is a transcription elongation factor complex; is a nuclear cyclin-dependent protein kinase holoenzyme complex; is a carboxy-terminal domain protein kinase complex
Child terms with annotated genes: CTDK-1 complex (1)
